# X-linked adrenal hypoplasia congenita

Organism: Rattus norvegicus
Source: Alliance of Genome Resources disease annotations
Evidence codes: IEA electronic annotation

An adrenal cortical hypofunction that is characterized by a reduction in adrenal gland function resulting from incomplete development of the adrenal cortex and has material basis in the nuclear receptor NR0B1 (DAX1) gene.

Associated genes (1):
- Nr0b1 (nuclear receptor subfamily 0, group B, member 1): implicated via orthology, IEA based on NR0B1 (Hsa), Nr0b1 (Mmu)

Identifier: DOID:0080156
Synonyms: adrenal hypoplasia congenita; AHC; AHCH; AHC WITH HHG; AHC with isolated gonadotropin deficiency; AHX
Parent terms: is a X-linked recessive disease; is a adrenal cortical hypofunction; is a Adrenal Insufficiency
